Organism: Mus musculus
Source: MouseCyc, ConsensusPathDB

Genes (2):
Pnp, Pnp2

Pathway: xanthine and xanthosine salvage
